# mitral valve insufficiency

Organism: Homo sapiens
Source: Rat Genome Database disease ontology annotations
Evidence codes: EXP inferred from experiment; IAGP association of genotype and phenotype

Backflow of blood from the LEFT VENTRICLE into the LEFT ATRIUM due to imperfect closure of the MITRAL VALVE. This can lead to mitral valve regurgitation.

Genes annotated directly (20):
- CFTR (CF transmembrane conductance regulator): IAGP from ClinVar PMID:1695717
- TNXB (tenascin XB): IAGP from ClinVar PMID:25741868
- MYH7 (myosin heavy chain 7): IAGP from ClinVar PMID:15769782; IAGP from ClinVar PMID:25741868
- MECP2 (methyl-CpG binding protein 2): IAGP from ClinVar PMID:11309367
- LMCD1 (LIM and cysteine rich domains 1): EXP from CTD PMID:26301497
- CRELD1 (CRELD disulfide isomerase 1): IAGP from ClinVar PMID:25741868
- TSC2 (TSC complex subunit 2): IAGP from ClinVar PMID:18792920
- SALL1 (spalt like transcription factor 1): IAGP from ClinVar PMID:28492532
- NF1 (neurofibromin 1): IAGP from ClinVar PMID:10712197
- MED12 (mediator complex subunit 12): IAGP from ClinVar PMID:25741868
- NKX2-5 (NK2 homeobox 5): IAGP from ClinVar PMID:25741868
- TGFB3 (transforming growth factor beta 3): IAGP from ClinVar PMID:28492532
- FBN1 (fibrillin 1): IAGP from ClinVar PMID:10874320; IAGP from ClinVar PMID:17657824; IAGP from ClinVar PMID:19293843; 1 more
- SOS1 (SOS Ras/Rac guanine nucleotide exchange factor 1): IAGP from ClinVar PMID:17143285
- COL2A1 (collagen type II alpha 1 chain): IAGP from ClinVar
- HNF1A (HNF1 homeobox A): IAGP from ClinVar PMID:25741868
- RBM20 (RNA binding motif protein 20): IAGP from ClinVar PMID:25741868
- DYSF (dysferlin): IAGP from ClinVar PMID:11468312
- TAB2 (TGF-beta activated kinase 1 (MAP3K7) binding protein 2): IAGP from ClinVar PMID:25741868
- ABCA4 (ATP binding cassette subfamily A member 4): IAGP from ClinVar

Further genes annotated to more specific terms (7):
MAP3K7, CHD7, KIF1A, TGFB2, DNAH11, EP300, PRKACA

Identifier: DOID:11502
Synonyms: congenital insufficiency of mitral valve; congenital mitral insufficiency; congenital mitral malformation; congenital mitral regurgitation; mitral incompetence; mitral insufficiency
Parent terms: is a mitral valve disease
Child terms with annotated genes: cardiospondylocarpofacial syndrome (1); Forney Robinson Pascoe Syndrome (1); Complete Atrioventricular Septal Defect (6)
